# Urolithiasis

Organism: Homo sapiens
Source: Enrichr library GeDiPNet 2023
Set type: genes associated with a disease
Resource: http://gedipnet.bicnirrh.res.in/

Genes (15):
- SLC26A1 (solute carrier family 26 member 1)
- EPB41L2 (erythrocyte membrane protein band 4.1 like 2)
- GCKR (glucokinase regulator)
- PDILT (protein disulfide isomerase like, testis expressed)
- INMT-MINDY4 (INMT-MINDY4 readthrough (NMD candidate))
- FTO (FTO alpha-ketoglutarate dependent dioxygenase)
- BCAS3 (BCAS3 microtubule associated cell migration factor)
- PKN1 (protein kinase N1)
- CLDN14 (claudin 14)
- GGCX (gamma-glutamyl carboxylase)
- RGS14 (regulator of G protein signaling 14)
- DGKH (diacylglycerol kinase eta)
- APRT (adenine phosphoribosyltransferase)
- TFAP2B (transcription factor AP-2 beta)
- MINDY4 (MINDY lysine 48 deubiquitinase 4)
